Structure: cranial placode
Species: Mus musculus
Database: Alliance of Genome Resources curated wild-type expression
Identifier: EMAPA:36751
Parent terms: is a ectodermal placode
Child terms with annotated genes: olfactory placode (183); lens placode (72); optic placode (3); neurogenic placode (94)
Aspect: anatomical structure
Further genes annotated only to more specific terms: 301

Genes expressed here (9):
- Pcna (proliferating cell nuclear antigen): (TS14, immunohistochemistry) PMID:16452098
- Dlx3 (distal-less homeobox 3): (TS13, RNA in situ) PMID:11069141
- Dlx6 (distal-less homeobox 6): (TS13, RNA in situ) PMID:11069141
- Dlx5 (distal-less homeobox 5): (TS13, RNA in situ) PMID:11069141
- Foxi2 (forkhead box I2): (TS14, RNA in situ) PMID:16452098; (TS13, RNA in situ) PMID:16452098
- Eya2 (EYA transcriptional coactivator and phosphatase 2): (TS17, RNA in situ) PMID:9006082; (TS15, RNA in situ) PMID:9006082
- Fgfrl1 (fibroblast growth factor receptor-like 1): (TS17, RNA in situ) PMID:19383940
- Eya1 (EYA transcriptional coactivator and phosphatase 1): (TS17, RNA in situ) PMID:9006082; (TS15, RNA in situ) PMID:9006082
- Casp3 (caspase 3): (TS13, immunohistochemistry) PMID:16452098
